Disease: Waardenburg syndrome type 4A
Species: Xenopus laevis
Database: Alliance of Genome Resources disease annotations
Description: A Waardenburg syndrome characterized by pigmentary abnormalities of the hair, skin, and eyes, congenital sensorineural hearing loss, and Hirschsprung disease that has material basis in heterozygous or homozygous mutation in the EDNRB gene on chromosome 13q22.
Identifier: DOID:0110953
Synonyms: Waardenburg syndrome type IVA; WAARDENBURG SYNDROME WITH HIRSCHSPRUNG DISEASE, TYPE 4A; WS4A
Parent terms: is a Waardenburg Syndrome Type 4
Evidence codes: IEA electronic annotation

Associated genes (2):
- ednrb.S (endothelin receptor type B S homeolog): implicated via orthology, IEA based on EDNRB (Hsa)
- ednrb.L (endothelin receptor type B L homeolog): implicated via orthology, IEA based on EDNRB (Hsa)
